ZNF148 (Homo sapiens): relations recorded in MSigDB transcription factor motif sets

ZNF148 has its expression controlled by ALX1; HNF1A; MYB; NF1; POU2F1; PRRX2; RXRA; TRAF4.